Organism: Candida albicans SC5314
Source: Gene Ontology annotations
Aspect: molecular function
Evidence codes: IBA biological aspect of ancestor; IEA electronic annotation

Genes annotated directly (4):
- CAALFM_C102040CA (putative ubiquitin-specific protease): enables, IEA
- CAALFM_C114470WA (mRNA splicing protein): enables, IEA
- CAALFM_C208620WA (uncharacterized protein): enables, IEA
- YUH2 (Yuh2p): enables, IEA; IBA

Genes annotated directly: enables, IBA (9):
CAALFM_C210050WA, CAALFM_CR05980WA, UBP13, DOT4, CAALFM_C102440CA, UBP1, CAALFM_C106390WA, CAALFM_C501110WA, UBP6

GO term: cysteine-type deubiquitinase activity
An thiol-dependent isopeptidase activity that cleaves ubiquitin from a target protein to which it is conjugated.
Identifier: GO:0004843
Synonyms: thiol-dependent deubiquitinase; thiol-dependent ubiquitin-specific protease activity; thiol-dependent ubiquitinyl hydrolase activity
Parent terms: is a cysteine-type peptidase activity; is a deubiquitinase activity
